Organism: Mus musculus
Source: Gene Ontology annotations
Aspect: molecular function
Evidence codes: IBA biological aspect of ancestor; IEA electronic annotation; IPI physical interaction; ISO sequence orthology; ISS sequence or structural similarity

Genes annotated directly (10):
- Ankrd2 (ankyrin repeat domain 2): enables, IPI with Akt2 PMID:21737686; IEA; ISO
- Appl1 (adaptor protein, phosphotyrosine interaction, PH domain and leucine zipper containing 1): enables, IBA; IEA; ISO
- Arrb2 (arrestin, beta 2): enables, IPI with Akt1 PMID:16051150
- Bcl10 (B cell leukemia/lymphoma 10): enables, ISS; IBA; IEA; ISO
- Ccdc88a (coiled coil domain containing 88A): enables, IPI with Akt1 PMID:15753085; IEA; ISO
- Pde3b (phosphodiesterase 3B, cGMP-inhibited): enables, IPI with UniProtKB:P47196 PMID:10454575
- Pink1: enables, IEA; ISO
- Rara (retinoic acid receptor, alpha): enables, IEA; ISO
- Srsf5 (serine and arginine-rich splicing factor 5): enables, ISO; IEA
- Traf6 (TNF receptor-associated factor 6): enables, IEA; ISO

Genes annotated directly: enables, ISO (7):
- Bad (BCL2-associated agonist of cell death)
- Cdc37 (cell division cycle 37)
- Npm1 (nucleophosmin 1)
- Ppp2ca (protein phosphatase 2 (formerly 2A), catalytic subunit, alpha isoform)
- Rasa1 (RAS p21 protein activator 1)
- Sirt1 (sirtuin 1)
- Srsf1 (serine and arginine-rich splicing factor 1)

GO term: protein kinase B binding
Binding to protein kinase B, an intracellular kinase that is important in regulating glucose metabolism.
Identifier: GO:0043422
Synonyms: Akt binding; PKB binding
Parent terms: is a protein kinase binding
